Organism: Xenopus tropicalis
Source: Gene Ontology annotations
Aspect: biological process
Evidence codes: IBA biological aspect of ancestor

Genes annotated directly (2):
- rtkn (rhotekin): involved in, IBA
- anln (anillin, actin binding protein): involved in, IBA

Further genes annotated to more specific terms (3):
iqgap1, iqgap3, iqgap2

GO term: actomyosin contractile ring assembly
The process of assembly of a ring composed of actin, myosin, and associated proteins that will function in cytokinesis.
Identifier: GO:0000915
Synonyms: contractile ring assembly; cytokinesis, actomyosin contractile ring assembly
Parent terms: is a assembly of actomyosin apparatus involved in cytokinesis; is a actomyosin contractile ring organization
Child terms with annotated genes: mitotic actomyosin contractile ring assembly (3); actomyosin contractile ring assembly actin filament organization (3)
